Organism: Homo sapiens
Source: Enrichr library Rummagene kinases
Set type: gene sets mined from supplementary tables of open-access papers
Resource: https://rummagene.com/

Genes (65):
ALK, ARL4C, CIC, CLIP4, CLPB, COPZ2, CPLANE2, CREB1, CYTH1, DDX1, DMAC1, DNAJB8, DPYSL2, ELAVL4, FAM163A, FAM228B, FLAD1, FLRT1, FNDC3B, GATA3, H2BC13, HEXIM1, HGF, HOXD9, HS1BP3,
IRF2BPL, KHDRBS3, KIF26A, LDAH, LRRC23, LYPD1, MAB21L2, MGST2, MXRA7, NARS2, NBAS, NBEA, NFIB, NPPB, NRP2, PFN4, PGPEP1, PIK3R1, PIP5KL1, PLB1, PPP2R5C, PRCD, PRSS12, RARA, RBFOX2,
RGS5, RIMBP2, RPP25L, SLC3A2, STRA6, SYNPO2, TBX3, TCF4, TIMP2, TSPAN18, UMAD1, UNC5C, WDR25, ZFHX3, ZMIZ1

Gene set: PMC10311050-mmc2.pdf-42-GRK5 GRK5
Study: PMC10311050
